# protein/peptide distribution: abnormal (leptomycin B)

Organism: Saccharomyces cerevisiae S288C
Source: Saccharomyces Genome Database phenotype annotations

Genes whose perturbation gives this phenotype (1):
- CRM1 (exportin CRM1): conditional, classical genetics, similar results were seen when Asm1p was used as the reporter PMID:19520826

Parent terms: is a protein/peptide distribution: abnormal
